# Abnormal Mammary Gland Development MP:0000628

Organism: Mus musculus
Source: Enrichr library MGI Mammalian Phenotype Level 4 2024
Set type: genes associated with a phenotype
Resource: http://www.informatics.jax.org/

Genes (46):
Csf1 Net1 Cdh3 Hras Elf5 Kdm5b Lats1 Hoxc6 Plg Cebpb Cited1 Stat5a Cyp7b1 Apc Slc30a2 Nrg3 Pgr Brca1 Ddr1 ZNF613 Fkbp4 Ncoa3 Tbx3 Mir31 Gprc6a
Ncoa1 Ntn1 Prl THUMPD3-AS1 Trp53 Lbh Hpse Arhgap5 Prlr Igfbp7 Bcl2l11 Tnfaip3 Neo1 Dgat1 Neat1 BIRC8 Stat5b Esr1 Map3k14 Med1 Sprn
